# SKM-1

Organism: Homo sapiens
Source: Harmonizome dataset GDSC Cell Line Gene Expression Profiles
Set type: cell line
Association: gene-cell line associations by differential expression of gene across cell lines
Measurement: gene expression by microarray

High expression (160):
FCN1 AGO4 CCDC22 CLC RBM3 CYRIB PARL PPIP5K2 FCGR1A CXCR2 SMNDC1 PRG2 FRAT1 LYST NME8 HSD17B11 FRAT2 CACNB4 ATP8B4 PCYOX1L CFD BPI IL6R FLI1 SPI1
RP2 PRTN3 GNL3L DSCC1 VENTX AZU1 VSIG4 ELANE GALR2 FUT4 NLRP3 IL17RA MYO1F MPO MNDA CSGALNACT2 LPAR4 RNASEL TGM5 CA2 MS4A6A ADAMDEC1 ZBED4 RGS19 SLC2A5
TSNAX SGK3 ZFP36L2 CX3CR1 GBE1 MS4A3 LST1 SHOC2 ACTR2 KDM4C RCOR3 UTS2 KBTBD11 CSF3R LPAR2 DENND3 ADCY7 RASSF2 PRKCD ZNF692 HMGN5 WT1-AS IPCEF1 GCA GFI1
AIF1 CYSLTR1 P2RY14 ZNF143 ZBTB16 RBL2 EGLN1 FCGR2C GABRA4 ZNF117 TLR4 RNASE3 ATP11B FCER1G ITGAM ITGB2 NAGA P2RY2 SERPINB10 RNASE2 EVI2A UBE2W CSF1R CREBZF TP53BP2
GRK2 CD302 DENND4C LAT2 HMG20A MTM1 CLEC5A DIAPH2 METAP1 KCNN2 CETN3 VLDLR SH3BGRL CTSG ERLIN1 LILRA2 EIF3H CEBPA CAT TLR2 PLAG1 RECK TSPAN32 STK4 OTULINL
TBX1 SLC7A10 SLA ADGRE2 CD244 LRRC8D LILRB4 CD1D HSPA4L ACAP2 WT1 MFSD1 MED28 CCL5 HOXA7 RPS6KA1 STARD8 CHD1L DCUN1D1 CARD9 PSTPIP1 NXF3 FMO4 MORC3 ANKRD27
APOBR DNMT3L BANK1 HK2 PKP4 FPR2 DOP1B NID1 TNFRSF1B EPB41L3

Low expression (266):
CD320, TSEN34, TMEM53, CYP39A1, CTSE, PRRG2, SNTB2, GRIA1, MBNL2, ISCU, ATP2A2, HRH4, ATP9A, SUN1, LIF, EPN1, ALPK3, COX6A1, AVIL, SUOX, SHOX, ITGB5, ITGB3, TBX4, METTL9,
ENPP3, MMP11, SMARCD1, SGSH, EFNA1, USP9X, MRPL41, DIABLO, MKRN3, ASCL3, PWP1, CAMSAP2, STX1A, ELK1, TWF1, KRT10, NHLH2, NPHS1, IL19, ATXN2, RIMS1, DMPK, PBK, FAM13A, TRIAP1,
CRK, KCNA5, ZNF562, NAT2, TPO, RAC1, HHLA1, MAGEL2, FGD6, TREH, FEZF2, DDX51, UBE3B, GYPE, NR2E1, SERPINB5, FLOT1, CYP2C19, BCL2L14, CAMK4, DKFZP434A062, RAB30, CTRC, GUCY1A1, PARVA,
NPPA, PCDHB11, SDC3, ZG16, FBXO21, DIO2, CNPY2, RORC, LENEP, PRDM12, C8B, UBE3C, KCNJ8, PRL, PAK4, HYAL4, RPH3AL, KIAA0408, RSPH14, SLC17A1, TMPRSS3, TP53AIP1, SHROOM2, SMAD5-AS1, LILRA5,
CYP21A2, VEGFB, PTPN21, KHK, NEO1, PCDHB17P, TCP11, CHN1, CDH1, BAZ2A, FUT3, LDHAL6B, BICDL1, PLAC4, CHAT, KRT33B, NDUFB2, DAG1, ANXA2P1, DCTN2, ATP2A1, PYGM, PCDHB6, KIR2DL1, ARG2,
OR2W1, C9, GML, TNS4, S1PR5, KIF5C, ZNF639, FOXN1, ID2B, GPR17, ZNF532, MYH2, SMPD3, SAMD4B, CACNA1C, CSRNP3, PCDHA2, ID4, IFNA10, HLA-DOB, CLDN16, ARL1, MPZL1, PLD2, CFAP70,
DEFB126, CTTN, PRKAB1, HSD11B1, MAPK8IP2, PGC, CLPTM1, DRC3, HRAS, SEMA3E, LOC400655, PSMD9, ROBO4, TMED2, FAM153A, CADM3, EPHA2, DDR1, GPR171, ARHGEF5, KLHL1, ASCL1, DMWD, DUSP13B, STAG2,
PI3, EHD2, NDST3, RAD23B, ENAH, CCR8, MAGEF1, FKBP11, TCL1B, NDUFA9, CDH17, GOLGA3, APOLD1, PXN, TACR3, APOL5, COL1A1, CRYBB3, PAK5, CDK2AP1, DYNC1H1, DLG3, SMUG1, OR7C2, USP5,
SCN3B, SDK2, IL13RA2, CCR10, SEC61B, MPPED1, SLC2A8, NR4A3, HAS1, MMP24, PSMB6, SNAI2, SERPINB7, NGF, PLEKHA4, ARL4C, GNL1, PIP4K2C, CNTN6, MRPL49, STAU1, KIR2DS3, OR11A1, DSC1, FOXA2,
ESRRB, B3GALT2, PHLDA1, SST, TJP1, PRG3, MN1, DIPK1A, OBSCN, CALD1, WHRN, OS9, MLF2, PRODH2, CLEC10A, CSN2, GCG, GJB5, RBMS3, LAMB4, MAP3K9, SLC39A2, ZNF10, PSG3, ASTN1,
PCDHA10, KRT3, SUSD4, CMKLR1, LRP1, CNN1, GRM5, CLUL1, PFKM, ATOH1, TP53BP1, DOCK9, XDH, GP1BB, PCDHB3, BPESC1
